Nuclear receptor subfamily 5 group A (NR5A)
Homo sapiens, HGNC gene groups

Identifier: HGNC group 2080
Parent terms: subgroup of Nuclear hormone receptors (NR)

Members (2):
- NR5A1 (nuclear receptor subfamily 5 group A member 1)
- NR5A2 (nuclear receptor subfamily 5 group A member 2)
